Organism: Caenorhabditis elegans
Source: Alliance of Genome Resources disease annotations
Evidence codes: IEA electronic annotation

Associated genes (1):
- fln-1 (Calponin-homology (CH) domain-containing protein;FiLamiN (actin binding protein) homolog): implicated via orthology, IEA based on FLNC (Hsa)

Disease: hypertrophic cardiomyopathy 26
A familial hypertrophic cardiomyopathy that has material basis in heterozygous mutation in the FLNC gene on chromosome 7q32.
Identifier: DOID:0110327
Synonyms: CMH26; familial hypertrophic cardiomyopathy 26
Parent terms: is a familial hypertrophic cardiomyopathy; is a restrictive cardiomyopathy
